PMC7140408 F6
Homo sapiens, Enrichr library PFOCR Pathways 2023

Study: PMC7140408
Set type: genes read from a pathway figure of a published paper
Resource: https://pfocr.wikipathways.org/

Genes (11):
- GFAP (glial fibrillary acidic protein)
- SLC25A24 (solute carrier family 25 member 24)
- SOCS5 (suppressor of cytokine signaling 5)
- MAK (male germ cell associated kinase)
- SCN3A (sodium voltage-gated channel alpha subunit 3)
- EGFR (epidermal growth factor receptor)
- FGF21 (fibroblast growth factor 21)
- KCNT2 (potassium sodium-activated channel subfamily T member 2)
- RUFY3 (RUN and FYVE domain containing 3)
- KCNG4 (potassium voltage-gated channel modifier subfamily G member 4)
- FGFR3 (fibroblast growth factor receptor 3)
